E2F8 (E2F transcription factor 8)
Homo sapiens, ChEA3 tissue library, hematopoietic

Content: genes co-expressed with the factor in samples of this tissue

Co-expressed genes (300):
RRM2, NCAPH, HMGB2, NCAPG, HMMR, SMC2, FABP5P10, CA2, DLGAP5, GYPA, LL22NC03-30E12.13, CR1L, EPCAM, PRC1, AHSP, PRDX2, HMBS, MKI67, CENPU, MELK, CDC6, AC003002.4, RACGAP1, AC109638.1, NUSAP1,
RPL23AP81, TFDP1, RAD51AP1, TUBG1, RP11-608O8.2, E2F4, SPAG5, KHDC3L, ERI2, CDK1, TLCD4, HCN3, CDC27, HBD, METAP2, CA1, ABCB10, FRMD5, BUB1B, POMGNT2, TPX2, CDK2, FECH, AMMECR1, HEMGN,
BLVRB, CCNE2, NUTF2P6, RHAG, CCNA2, SLC25A37, PAX9, LRRCC1, DNAJA4, MYL4, CPOX, AC016292.3, ZWINT, KIF15, PLPP4, KIF18B, SNRPFP2, SPTA1, GYPB, CMAS, ATP1B2, KAT2B, MYBL2, EPOR, IQGAP3,
UBE2T, TRIM10, FANCI, ATP5IF1, MCM10, ANKRD61, SKA2, H4C3, CDCA8, HLTF, EPB42, CDCA5, ANLN, DHFR, RHD, AC107083.1, HAUS1P3, ADD2, SLC16A1, EIF2AK1, SMC4, TFRC, FBXO7, SGO1, NEK2,
PDK3, GATA1, TOP2A, ARHGAP11A, POLQ, SKA3, BEND3, KEL, FEN1, KIF11, NPL, RFESD, MCM4, RANBP10, FOXI2, ABHD5, SLC10A7, CCNF, RP11-53I6.1, KIF4A, CDH1, KIF2C, SLC4A1, NFIA, FZD5,
RP11-29H23.7, RPIA, NCEH1, UROS, MINPP1, HJURP, EPB41, NUF2, CHAF1A, ZNF367, ANP32CP, KIFC1, ARHGEF37, DDI2, ALAS2, CTSE, MBOAT2, PIP5K1P2, TMPO, BIRC5, MCM3, ANKHD1-EIF4EBP3, TTK, PAQR9, UBE2C,
PTMA, KLF1, SOFU1, HSPD1P16, VN1R42P, TRAK2, MIMS2, WDR81, CKAP2L, CENPI, ANK1, UROD, C1GALT1P3, TMOD1, RUMY4, CDKN3, NEMP1, TSPAN17, PRIM1, CCNB2, AURKB, DNAJC9, RHCE, PABIR1, TYMS,
MTCYBP14, PKLR, YBX2, SELENBP1, SUPT16H, ALAD, XK, TK1, LBR, GMNN, SCG5, PMP22, STRADB, SUFU, SOX6, TAL1, UBAC1, ERMAP, SMIM10, BMP2K, ASPM, SNCA, GLRX5, RP5-867C24.1, RSPH4A,
NPHP4, EZH2, BTNL10P, CCDC34, YPEL4, HASPIN, RFPL2, ABCB6, SLC2A1, PPOX, FANCD2P2, ODC1, CENPA, FANCD2, RP11-58A17.2, PPME1, H2AZ1, RP11-1029F8.1, PRMT3, TNS1, PCNA, RAN, AQP1, ATAD2, EXO1,
UBXN10, AC004941.5, CCNE1, HSPA8P6, VBP1, CTNNAL1, RP11-178L8.1, SACK1D, AC009961.2, MFSD2B, ASF1B, UBE2V1P10, PRKDC, GTF2A1, KDM8, RPS4XP14, CENPN, BUB1, FBXO5, MED28P8, WDR76, TGS1, RPL22P18, RP1-121G13.3, ESCO2,
JAZF1, TFR2, MAD2L1, TOP1, RP11-57B24.1, CD36, CYMP, CDC45, DHRS13, DEK, PITHD1, NSD2, HBB, ADAMTS3, SLC7A1, HELLS, CIP2A, H4C5, SERPINH1P1, SPTB, CDCA2, HNRNPD, HECTD4, RP11-381E24.1, SLC43A3,
TUBA1B, KIF23, TENT5C, MBNL3, KMT5A, AGO2, CFAP46, TESK2, ATG4C, PLK4, SNRNP40, AURKA, ZNF730, CIBAR1, NUP155, PIGQ, DEPDC1, UHMK1, FHDC1, NADK2, KIF22, RP11-423H2.1, HBM, EEF1E1, RNF182
